dentinogenesis
Homo sapiens, Harmonizome dataset GeneRIF Biological Term Annotations

The process whose specific outcome is the formation of dentin, the mineralized tissue that constitutes the major bulk of teeth. Dentin may be one of three types: primary dentin, secondary dentin, and tertiary dentin. (Gene Ontology, GO_0097187)

Set type: biological term
Association: gene-biological term associations from literature-supported statements describing functions of genes
Measurement: association by literature curation

Genes (10):
- COL1A2 (collagen type I alpha 2 chain)
- CCN3 (cellular communication network factor 3)
- NOTCH1 (notch receptor 1)
- BMP2 (bone morphogenetic protein 2)
- TGFB1 (transforming growth factor beta 1)
- COL1A1 (collagen type I alpha 1 chain)
- DSPP (dentin sialophosphoprotein)
- RUNX2 (RUNX family transcription factor 2)
- VDR (vitamin D receptor)
- CCN2 (cellular communication network factor 2)
